negative regulation of meiosis I
Saccharomyces cerevisiae S288C, Gene Ontology annotations

Any process that stops, prevents, or reduces the frequency, rate or extent of meiosis I, a cell cycle process comprising the steps by which a cell progresses through the first phase of meiosis, in which cells divide and homologous chromosomes are paired and segregated from each other, producing two daughter cells.

Identifier: GO:0110029
Parent terms: is a negative regulation of meiotic nuclear division; is a regulation of meiosis I
Regulates: negatively regulates meiosis I
Aspect: biological process
Evidence codes: IMP mutant phenotype

Genes annotated directly (1):
- SUM1 (Sum1p): involved in, IMP PMID:20385771
